Organism: Homo sapiens
Source: Gene Ontology annotations
Aspect: biological process
Evidence codes: IBA biological aspect of ancestor; IDA direct assay; IEA electronic annotation; IMP mutant phenotype; ISS sequence or structural similarity; NAS non-traceable author statement

Genes annotated directly (12):
- FLNA (filamin A): involved in, NAS PMID:16293600
- GP1BA (glycoprotein Ib platelet subunit alpha): involved in, NAS PMID:16293600; IDA PMID:1939645
- GP1BB (glycoprotein Ib platelet subunit beta): involved in, NAS PMID:16293600; IDA PMID:1939645
- GP5 (glycoprotein V platelet): involved in, NAS PMID:16293600; IDA PMID:1939645; IBA
- GP9 (glycoprotein IX platelet): involved in, NAS PMID:16293600; IDA PMID:1939645
- JAK2 (Janus kinase 2): acts upstream of or within, IDA (part of positive regulation of platelet aggregation) PMID:31145836
- PEAR1 (platelet endothelial aggregation receptor 1): involved in, IMP PMID:36792666; IEA
- PLA2G4A (phospholipase A2 group IVA): involved in, IMP PMID:18451993
- PLEK (pleckstrin): involved in, ISS; IEA
- SELP (selectin P): involved in, IEA; ISS PMID:16514062
- SVEP1 (sushi, von Willebrand factor type A, EGF and pentraxin domain containing 1): involved in, IMP PMID:36792666; IEA
- TLR4 (toll like receptor 4): involved in, IEA; ISS PMID:16514062

Complexes and other annotated entities (2):
- Glycoprotein Ib-IX-V complex: involved in, IDA PMID:1939645
- Glycoprotein Ib-IX-V-Filamin-A complex: involved in, NAS PMID:16293600

GO term: positive regulation of platelet activation
Any process that increases the rate or frequency of platelet activation. Platelet activation is a series of progressive, overlapping events triggered by exposure of the platelets to subendothelial tissue.
Identifier: GO:0010572
Parent terms: is a regulation of platelet activation; is a positive regulation of cell activation
Regulates: positively regulates platelet activation
